GeneRIF Biological Term Annotations
Organism: Homo sapiens
Source: Harmonizome
Statements describing functions of genes distilled from biomedical publications

ABCG5, ABCG8, SULT1E1 (liverxreceptor)
ANGPT4, COL11A1, CTNNB1 (limbus)
PTEN, VKORC1 (culturebased)
CCR2, CCR5, CCR7, CXCR3, CXCR5, KLRB1 (tissuehoming)
MIR1236, ZEB1 (mir12363p)
MIR125B1, MIR125B2, MIR223 (mir125b5p)
CDH1, OCLN, SNAI1 (epitheliummesenchyme)
HIPK2, TP53, ZYX (hipk2p53)
MYC, PEG10 (proliferationpositive)
AKT1, CRTC2, RICTOR (multiplesite)
RAD18, REV1 (rad18rad6)
CCNB1, CDK1, HNRNPA2B1, TNFSF13 (b1associated)
AIP, MEN1 (hibernoma)
AR, DMC1, LRRTM1, PCSK6, RAD51, TOP2A (handedness; Behavioral manifestations of cerebral dominance in which there is preferential use and superior functioning of either the left or the right side, as in the preferred use of the right hand or right foot. (Experimental Factor Ontology, EFO_0003889))
CDC5L, DBF4 (cdc5)
CACNA2D3, GATA4, HAMP, HHIPL2, TMPRSS6 (ironrelated)
IL4R, IRS1, PTGS2 (phosphatase2)
MIR126, RHOA, ROCK1, ROCK2 (mir126rhoarock)
CHMP2B, GHRL, GRIN1, OPHN1, SNCA, UCN2 (vagus)
CYP19A1, TSPYL5 (skinadipose)
AURKB, NPLOC4, UFD1 (cdc48p97ufd1npl4)
CCL2, CYP3A5, HMOX1, LCN2 (formulations)
MAPK7, SNAI2 (egfrerk5slug)
CST3, LCN2 (formulas)
MYC, REST (cerebellumspecific)
EGFR, PDGFRB (egfrimmunoreactivity)
ADAM9, MIR126, MMP7 (mir126126)
ACE, GH1 (csh101)
CTSZ, MC3R (ctsz)
PRNP, TNF (mousehuman)
